CCNA2
Homo sapiens, miEAA, miRTarBase mature

microRNAs (37):
- hsa-let-7b-5p
- hsa-miR-10b-3p
- hsa-miR-130a-3p
- hsa-miR-130b-3p
- hsa-miR-132-3p
- hsa-miR-1468-3p
- hsa-miR-146a-5p
- hsa-miR-148a-3p
- hsa-miR-148b-3p
- hsa-miR-152-3p
- hsa-miR-1825
- hsa-miR-193b-3p
- hsa-miR-197-3p
- hsa-miR-19a-3p
- hsa-miR-19b-3p
- hsa-miR-212-3p
- hsa-miR-22-3p
- hsa-miR-24-3p
- hsa-miR-27b-3p
- hsa-miR-29a-3p
- hsa-miR-29b-3p
- hsa-miR-29c-3p
- hsa-miR-301a-3p
- hsa-miR-301b-3p
- hsa-miR-3666
- hsa-miR-4295
- hsa-miR-454-3p
- hsa-miR-4676-5p
- hsa-miR-548aj-5p
- hsa-miR-548aw
- hsa-miR-548e-5p
- hsa-miR-548f-5p
- hsa-miR-548g-5p
- hsa-miR-548x-5p
- hsa-miR-575
- hsa-miR-6835-3p
- hsa-miR-98-5p
